Organism: Bos taurus
Source: Gene Ontology annotations
Aspect: biological process
Evidence codes: IBA biological aspect of ancestor; IEA electronic annotation

Genes annotated directly (1):
- ATPSCKMT (ATP synthase c subunit lysine N-methyltransferase): involved in, IBA; IEA

GO term: positive regulation of sensory perception of pain
Any process that activates or increases the frequency, rate or extent of sensory perception of pain.
Identifier: GO:1904058
Synonyms: positive regulation of nociception; up regulation of nociception; up regulation of sensory perception of pain; up-regulation of nociception; up-regulation of sensory perception of pain; upregulation of nociception
Parent terms: is a positive regulation of nervous system process; is a regulation of sensory perception of pain
Regulates: positively regulates sensory perception of pain
